# Infiltrating macrophage, Brain, Glioblastoma

Organism: Mus musculus
Source: CellMarker 2.0
Tissue: Brain
Condition: Glioblastoma

Marker genes (6):
- Adgre1 (adhesion G protein-coupled receptor E1): reported as F4/80; experiment (PMID 32764562)
- Fcgr1 (Fc receptor, IgG, high affinity I): reported as CD64; experiment (PMID 32764562)
- Itgam (integrin alpha M): experiment (PMID 32764562)
- Ly6c1 (lymphocyte antigen 6 family member C1): experiment (PMID 32764562)
- MHCII: experiment (PMID 32764562)
- Ptprc (protein tyrosine phosphatase receptor type C): experiment (PMID 32764562)

Papers: Immune phenotyping of diverse syngeneic murine brain tumors identifies immunologically distinct types. Nature communications 2020 (PMID 32764562)
